Organism: Homo sapiens
Source: Harmonizome dataset TargetScan Predicted Conserved microRNA Targets
Set type: microRNA
Association: target gene-microRNA associations predicted using conserved miRNA seed sequences
Measurement: association by computational motif search

Genes (879):
CWC22, DCAF12, DVL2, RAB2A, FILIP1L, PARD6B, HOOK3, UBN1, UBR1, PCDH8, CHD2, WIPI1, NOC3L, SFRP2, HBP1, FAM107B, ATRN, LRRC4, GTF2I, GRM5, UBAP2L, MATN2, GABARAPL1, LZTS2, ARHGEF33,
MPHOSPH9, NFKBIA, VAMP1, ANO4, ORC2, MITF, CACNB2, FGFR2, VASH2, EPB41L1, KCNE3, IL15RA, JAG2, RRAGD, TMEM168, CEP76, ACBD5, TRIM63, RBM24, FNIP1, IQSEC2, CARMIL3, PTCH1, GRM8, USP34,
ID2, RNF144A, BTBD1, CLCF1, SLCO2B1, ZBTB22, NRXN1, KCNH5, DMTF1, ZSWIM4, ADGRG2, LEF1, GFRA1, MAP3K20, YTHDC1, SENP6, EIF4G3, DCC, SLMAP, KMT2C, MED14, LRP6, PTP4A1, GOLGA1, PRR12,
RBPJ, SCAF8, UBE4A, PTBP3, SALL1, NR5A2, DPH6, CHD4, VBP1, BIVM, ZNF740, VCPIP1, SNX29, SNX27, CHMP1B, LCORL, SPTSSA, DIO2, HNRNPR, RAPGEF5, PAN3, MARK1, ENO4, PSIP1, GRIA1,
CPSF6, SLC71A2, KCNA4, SGK3, ATP2A2, APPBP2, PCYOX1, ZFPM2, CRK, C8orf44-SGK3, HOXA9, EIF1, TET3, SLC17A5, ARAP2, TM4SF1, DENND4C, TBC1D15, EPB41, KIF1B, CNOT2, EIF4G2, APAF1, TRIO, RRAS2,
JPH3, ARK2N, MOSMO, ZFAND3, R3HDM2, NHS, BTBD7, CHTOP, PNN, NBEA, PPP1R14C, ICE1, SIAH1, POU4F1, NDUFAB1, PRDM12, ZNF521, MTMR12, KLHL15, JPH1, FAM222A, ZBTB33, PPARGC1B, ETS1, KLF12,
RRN3, CGGBP1, FKBP5, RAB39B, MIMS2, SEMA6D, ASXL2, NACC2, RNF2, HSPA13, GRIP2, CCNK, LARP4, RAP2C, NLK, MAGI1, CSRNP3, PBX1, PHF21A, UBR5, ORC4, NRF1, SH2B3, LRRC8B, USP15,
ARHGAP24, RBM12B, NAMPT, LURAP1L, MYH10, SYT11, ZBTB34, NFIA, R3HDM1, SNRK, PEX13, STX16, MCC, PPP4R3B, CCNT2, ZDHHC23, SYNCRIP, KDSR, HIPK1, PAPOLA, TEAD1, YTHDF1, RETREG3, SIPA1L2, EN1,
KLF3, JADE2, KANSL1, PDS5B, ETF1, SCARB2, NTN4, UBE2E2, ATP1B1, CADPS2, NKRF, FGF7, SELE, CCND2, RPL36A-HNRNPH2, MID2, ANKRD50, HNRNPH2, GAS2, ELOVL7, PDS5A, FOXF2, AFF1, GATAD2A, VPS13B,
CBX5, LARP1, ARHGAP35, XPO7, SRGAP2, GPC6, SP5, MSL2, KHDRBS1, UBE3A, MEIS2, WEE1, PNRC1, ST8SIA2, ANK3, CEP41, RBBP4, SEPHS1, SSH2, PDAP1, SOX4, KALRN, GPC1, RALGPS1, DLC1,
ACVR2B, RYBP, PCSK2, NHLH2, SORBS1, FAM117A, STRBP, SLC6A8, TENM1, RNF114, TRPC4, CTNNA2, PRRC2A, ACVR1, CNOT1, SNRNP40, NAP1L5, MED13L, MTX3, ATXN7L1, MED13, DAG1, ELOVL2, GRAMD4, CHD9,
RPS6KA3, PKIA, SETDB2, PPFIA1, MAVS, ZFHX3, DIP2C, PPM1D, CUL5, EPHB4, GAD1, DCAF10, PHF2, ROCK2, CNKSR3, FAM168B, EMSY, RNF149, SOX9, ZNF532, FA2H, KCNH1, KPNA6, BDNF, MNX1,
STX12, ASPHD2, TLE1, NUCKS1, TWIST1, DGKD, EPS8, TVP23C, IKZF2, MAFG, KLF4, BIRC6, RPRD1B, RPL22, PURG, MLLT6, CDC14B, PIAS1, DCUN1D3, GALNT7, USF3, SLC35A5, TAF4B, DLL4, STXBP5L,
ACTG1, RIMKLB, GORASP2, RAB33A, RSRP1, ZBTB49, DNALI1, SYVN1, C11orf58, CCDC85A, RAP1GDS1, CRISPLD1, UBXN2B, DHX40, BTF3L4, HYCC1, TMEM39A, EML1, F3, CASP8AP2, DLL1, MAPRE2, TXNDC5, EXO1, PDE7B,
NEUROG2, SOCS6, VCL, THAP12, IER5, KANSL2, MED6, KAT6B, FNBP4, SMO, LYSMD3, SLC18A2, CCNA2, MMAB, ESRRG, EMP2, IRF2BP2, BNC1, RPRD1A, RICTOR, KLF5, KAT6A, UNC119B, CTU2, MBNL1,
ZFYVE21, SAMD12, SEPTIN9, BNC2, CCDC30, ST6GAL2, NASP, ZMYND11, PPP1R10, EFNB1, NRP2, HMGCR, WNT5B, CLDN1, HMGXB4, BASP1, NSD1, WASF3, REV3L, TGFB3, TCERG1L, MTF1, HEATR5A, RNF111, HECTD1,
KIF5C, CRACD, PATL1, RBM5, MSRB3, ZBTB39, ACSL3, BHLHE40, NKTR, CALM2, SEZ6L, PCGF3, COL1A2, CPNE2, CUX2, ATAD5, CNNM4, RNF19A, KIN, KPNA3, FZD3, SEPTIN11, ITGAV, FAM43A, TENT5A,
ARHGAP44, CFTR, IMPACT, IKZF4, LTN1, CLDN18, ZMYM6, SOX2, CDC73, SUN1, STK40, RBSN, MSANTD2, HES1, XPO1, NR4A2, HCN4, TMEM184C, CDC42BPA, CD44, ARHGEF3, FOXO1, MYT1L, PFKFB3, IGF1R,
KCNE4, PLAG1, IREB2, ANO1, GDAP2, AGPAT3, FRMD4A, SLC2A13, CCAR2, BRF2, SIK3, HIPK2, NFASC, ABI3BP, DAGLA, HMGB1, DDX6, MAP4, SNAI1, LIPG, JUP, ATP6V0A2, PTPRE, ID1, CYFIP1,
CRTC3, ZC3H4, CDC42, GTF2E1, SYNGR3, TRERF1, RASGEF1A, COL12A1, EEA1, MYCBP, TNS3, SGTB, EFNA5, EIF4A1, DCLK3, HIVEP2, SLC7A1, PPP1R2, SBF2, TAOK1, PAPOLG, TMEM68, NFYB, INO80D, ZNF384,
ASAP2, NEXMIF, XPR1, MN1, PI15, NR3C1, MLLT10, FEZF1, NDEL1, FSCN1, LIN9, ZNF292, KMT5B, TLN2, KIAA1217, KIAA0408, DCUN1D4, DLX2, NPR3, SP2, GNB4, RNF216, ITGA6, YY1, RFX1,
GRHL3, SPRY1, TMEM259, RNF13, PDE10A, ZBTB5, FOXJ3, TFAP2B, ITFG1, KCNJ3, ARHGAP20, DCBLD2, FOXP2, OTUD3, ERF, KDM6A, ZMYM3, RAPGEFL1, PHACTR4, SRSF1, GREB1, STK38L, ITM2C, WWC1, PCDH19,
USP6, ADAMTSL3, SPAST, VIRMA, PPIL4, GABRB3, GIN1, PLXNA4, PURA, AZIN1, CTNNB1, PTMS, PPP1R21, NKX2-8, B3GNT2, ST18, SYF2, OPA1, TMEM170B, BMPR1B, SLC38A1, HOXC8, JAG1, ELF2, ZNF652,
HNRNPD, CILK1, CASD1, PLEKHA6, MEX3B, SATB1, ADGRL2, SLC23A2, ESR1, MAP3K2, RAB6B, SETX, HMGB2, HNRNPA1, RRM2, GULP1, PHACTR2, AKAP12, ZBTB44, SIRPA, LMO3, ARMC8, NR2C2, FBXO45, WAC,
NOTCH3, FLRT3, IER5L, KCTD12, KRAS, LCOR, EFNB2, MEIS1, PAFAH1B1, FYTTD1, SPRY4, BICRAL, INTS6, ZMIZ1, CBL, CREBRF, ARL1, CEBPA, CORO1C, HIVEP1, ARX, SPRED1, SMOC1, LGR4, TCF3,
SLC39A10, ETS2, OSBPL3, BTG1, ATP13A3, DKK3, CUL1, RAB1B, EGR3, TLCD4, HERC2, PPP1R3F, SNX9, NFAT5, BAZ1B, ELK4, EVI2A, NUP160, APPL1, LRRTM4, BCLAF3, USP25, STYX, BCL11A, MYCN,
KIF11, HSDL2, APBA1, RBFOX2, UTRN, RAB11B, GAS1, SRSF10, NEUROD1, MYCBP2, GDF11, VPS37A, USP12, EBF1, GOLGA2, WAPL, HIC1, LRRC7, DCAF7, NLGN1, SMARCB1, SLC34A2, KCNQ3, TMED7, APP,
TBC1D4, NUFIP2, DENND2B, DEK, MARCHF1, NIPBL, BMPR2, LMO4, LRFN1, AHDC1, EBF3, CPEB3, MEAF6, VAPA, RABGAP1, ATP2B2, OTUD1, ARID4B, ID4, DMXL2, TGFBR1, GSK3B, TSHZ3, MYH9, AMMECR1,
LRRC1, FRMD4B, KDM5B, ITGA3, GFPT1, LIN28A, CCNY, SMARCAD1, NFIB, STK24, ARHGAP29, ERBB4, SNCA, AFF3, MARCHF6, FMNL2, WNK1, INSIG1, GPR158, ZIC1, COL11A1, ETNK1, RIF1, TASOR, UBE2W,
USP24, MAFB, YES1, TAFA5, AKAP6, SHOX2, CAB39, ZNF236, ARK2C, QTMAN, FAM76B, CNBP, DYRK1A, ARHGAP5, MIER1, AGFG1, MALT1, MMGT1, AFF4, USP7, NT5C2, CPEB2, APC, SPPL3, WDR26,
ADIPOR2, XIAP, GIGYF2, GRHL1, NDFIP1, IQSEC1, ELAVL1, YPEL1, SP8, PM20D2, SLC4A4, TNRC6A, MARCKS, ZBTB18, N4BP2, HECTD4, LSM14A, SMARCA5, UBE2F, NR2F2, BCL11B, RCAN2, ST6GALNAC3, FRS2, HMGN2,
FAM199X, ZNF518A, UBXN7, CAMTA1, SLITRK4, AKNA, PRKAA1, CMTM4, FBXO40, HS2ST1, KLF6, ANKRD12, AAK1, TANC2, FOXN2, MEF2C, VEZF1, PPM1K, ANTXR1, PPP2R2C, CELF2, TIAL1, THRB, CTBP2, ZNF592,
BCL2L11, IPO7, KMT2A, SIK2, CREBBP, KCTD15, WNT5A, ZDHHC2, SLAIN2, SOCS5, DACH1, RNF40, RORA, ITCH, ZBTB38, SPRY3, CUL3, UBE2H, TRPM7, KDM7A, PHIP, LIN7C, FGF1, PPP1CB, SOX11,
ATRX, CREB1, EFCAB14, CREBZF, ZFHX4, PTGFR, LIN54, GRIN3A, CLIP3, UBL3, SHANK2, SCAI, NUDT4, CACNA1C, LRRC58, SORL1, PPM1A, PPP3CA, TSHZ2, SLC1A2, MTCL3, SLC6A17, SMAD4, ERCC4, DLGAP2,
SCAMP1, POU2F1, ZNRF3, RRP15, EEIG1, CNOT6L, HDAC4, SP1, WWC2, UNC5C, PRKCE, PURB, SBNO1, LARP4B, USP46, TMEM260, CPEB4, ZNF148, ADGRL1, GRM1, CLSPN, ZC3H12B, RAB8B, QKI, PRICKLE2,
ZNF697, CLCN5, PCDH7, GABRG1

Set: hsa-miR-300
microRNA 300. microRNAs (miRNAs) are short (20-24 nt) non-coding RNAs that are involved in post-transcriptional regulation of gene expression in multicellular organisms by affecting both the stability and translation of mRNAs. miRNAs are transcribed by RNA polymerase II as part of capped and polyadenylated primary transcripts (pri-miRNAs) that can be either protein-coding or non-coding. The primary transcript is cleaved by the Drosha ribonuclease III enzyme to produce an approximately 70-nt stem-loop precursor miRNA (pre-miRNA), which is further cleaved by the cytoplasmic Dicer ribonuclease to generate the mature miRNA and antisense miRNA star (miRNA*) products. The mature miRNA is incorporated into a RNA-induced silencing complex (RISC), which recognizes target mRNAs through imperfect base pairing with the miRNA and most commonly results in translational inhibition or destabilization of the target mRNA. The RefSeq represents the predicted microRNA stem-loop. [provided by RefSeq, Sep 2009] (NCBI Entrez Gene Database, 100126297)
Link: http://www.targetscan.org/cgi-bin/targetscan/vert_70/targetscan.cgi?mirg=hsa-miR-300
